# GO0032453 histone demethylase activity h3 k4 specific

Organism: Homo sapiens
Source: miEAA, miRWalk GO mature

microRNAs (14):
- hsa-miR-137-3p
- hsa-miR-1229-3p
- hsa-miR-26a-5p
- hsa-miR-155-5p
- hsa-miR-500a-5p
- hsa-miR-23b-3p
- hsa-miR-484
- hsa-miR-378a-3p
- hsa-miR-335-5p
- hsa-miR-26b-5p
- hsa-miR-605-5p
- hsa-miR-320a-3p
- hsa-miR-425-3p
- hsa-miR-324-3p
